# sickle cell anemia

Organism: Homo sapiens
Source: Rat Genome Database disease ontology annotations
Evidence codes: EXP inferred from experiment; IAGP association of genotype and phenotype; IDA direct assay; IEP expression pattern; IMP mutant phenotype; ISO sequence orthology; ISS sequence or structural similarity

A sickle cell disease that is characterized by the replacement of both of the beta-globin subunits in hemoglobin with hemoglobin S, resulting in a low number of red blood cells, repeated infections, and periodic episodes of pain.

Genes annotated directly (42):
- ACKR1 (atypical chemokine receptor 1 (Duffy blood group)): severity, IAGP PMID:18248572
- ALAD (aminolevulinate dehydratase): IDA PMID:900140
- APOB (apolipoprotein B): treatment, IDA PMID:24035168
- BCL11A (BCL11 transcription factor A): severity, IAGP PMID:18667698; ISO PMID:21998251 | treatment, IDA PMID:22360576
- C3 (complement C3): severity, IDA PMID:7554454; IEP PMID:3896597
- CAD (carbamoyl-phosphate synthetase 2, aspartate transcarbamylase, and dihydroorotase): EXP from CTD PMID:38827
- CD36 (CD36 molecule (CD36 blood group)): IEP PMID:18322255 | treatment, ISO PMID:20015873
- CD40LG (CD40 ligand): IEP PMID:24368019
- CFB (complement factor B): IDA PMID:12793071; IEP PMID:10440069
- CYP2C19 (cytochrome P450 family 2 subfamily C member 19): susceptibility, IAGP PMID:20831548
- DHODH (dihydroorotate dehydrogenase (quinone)): EXP from CTD PMID:38827
- F2 (coagulation factor II, thrombin): IEP PMID:8191393 | disease progression, ISO PMID:26286849
- F3 (coagulation factor III, tissue factor): IEP PMID:15795541
- GCH1 (GTP cyclohydrolase 1): sexual dimorphism, IAGP PMID:24136375
- GPX1 (glutathione peroxidase 1): IDA PMID:20846340; ISO PMID:22620981 | treatment, IDA PMID:19951064
- GSR (glutathione-disulfide reductase): ISO PMID:14717789
- GSTT1 (glutathione S-transferase theta 1): susceptibility, IAGP PMID:23049400
- HBA2 (hemoglobin subunit alpha 2): severity, IEP PMID:6196966
- HBB (hemoglobin subunit beta): EXP from CTD PMID:29255069; IAGP from ClinVar; IAGP from ClinVar PMID:10846826; 15 more
- HBE1 (hemoglobin subunit epsilon 1): treatment, IAGP PMID:23409025; IMP PMID:12124399
- HBG2 (hemoglobin subunit gamma 2): severity, IAGP PMID:2432426
- HK1 (hexokinase 1): IEP PMID:5686464
- HLA-DQB1 (major histocompatibility complex, class II, DQ beta 1): IAGP PMID:19254255
- HMBS (hydroxymethylbilane synthase): IDA PMID:900140
- HMOX1 (heme oxygenase 1): IEP PMID:11238038 | treatment, ISO PMID:20306336
- HP (haptoglobin): EXP from CTD PMID:16597321
- IL10 (interleukin 10): treatment, ISO PMID:24281564
- IL5 (interleukin 5): ISO PMID:25843670
- MDM2 (MDM2 proto-oncogene): ISO PMID:21085184
- MTHFR (methylenetetrahydrofolate reductase): severity, IAGP PMID:22924497
- NFE2L2 (NFE2 like bZIP transcription factor 2): EXP from CTD PMID:29255069
- NOS3 (nitric oxide synthase 3): severity, IAGP PMID:24088668
- NPPB (natriuretic peptide B): EXP from CTD PMID:20408845 | severity, IEP PMID:21689089
- PECAM1 (platelet and endothelial cell adhesion molecule 1): severity, IEP PMID:20306667
- PGF (placental growth factor): IEP PMID:20040765
- PON1 (paraoxonase 1): IEP PMID:24508012
- SELP (selectin P): ISO PMID:21071696
- SPTA1 (spectrin alpha, erythrocytic 1): ISS from MouseDO
- TGFB1 (transforming growth factor beta 1): IEP PMID:26928604
- TNF (tumor necrosis factor): EXP from CTD PMID:14965870; IEP PMID:8140855
- UMPS (uridine monophosphate synthetase): EXP from CTD PMID:38827
- VCAM1 (vascular cell adhesion molecule 1): EXP from CTD PMID:16916123

Shown not to apply (1):
- MTHFR : no association, IAGP PMID:20113291; IAGP PMID:22924497

Further genes annotated to more specific terms (7):
CTTN GSTM1 MBL2 PDE9A SERPINF1 SLC4A1 VEGFA

Identifier: DOID:10923
Synonyms: drepanocytosis; HbS disease; HbSS disease; Hb-SS disease without crisis; hemoglobin S disease; hemoglobin S diseases
Parent terms: is a autosomal recessive disease; is a sickle cell disease
Child terms with annotated genes: acute chest syndrome (7); Vaso-occlusive Crisis (6); Hemoglobin SC Disease (1); Sickle Cell Retinopathy (1)
